Organism: Homo sapiens
Source: Enrichr library Rummagene signatures
Set type: gene sets mined from supplementary tables of open-access papers
Resource: https://rummagene.com/

Labelled down (23):
NEUROD1, FOXA2, NEUROG3, PKLR, NR5A2, HNF4A, FOXA3, PDX1, HHEX, HES1, ONECUT1, SLC2A2, INS, PAX4, HNF1B, HNF1A, IAPP, MNX1, NKX6-1, PAX6, GCK, HNF4G, NKX2-2

Set: PMC4496176-oncotarget-06-8687-s002.xls-prostate down-regulated-Unnamed 29
Study: PMC4496176
